# DUSP18

Organism: Homo sapiens
Source: miEAA, NPInter mature

microRNAs (28):
hsa-miR-106a-3p, hsa-miR-106b-3p, hsa-miR-142-3p, hsa-miR-17-3p, hsa-miR-20a-3p, hsa-miR-20b-3p, hsa-miR-214-3p, hsa-miR-302a-3p, hsa-miR-302b-3p, hsa-miR-302c-3p, hsa-miR-302d-3p, hsa-miR-302e, hsa-miR-372-3p, hsa-miR-373-3p, hsa-miR-4298, hsa-miR-512-3p, hsa-miR-519d-3p, hsa-miR-520a-3p, hsa-miR-520b-3p, hsa-miR-520c-3p, hsa-miR-520d-3p, hsa-miR-520e-3p, hsa-miR-526b-3p, hsa-miR-539-5p, hsa-miR-7-2-3p,
hsa-miR-744-3p, hsa-miR-761, hsa-miR-93-3p
